SCNN1B IDG ionchannel ARCHS4 coexpression
Homo sapiens, Enrichr library ARCHS4 IDG Coexp

Set type: genes whose expression correlates most with the named gene across public RNA-seq samples
Resource: http://amp.pharm.mssm.edu/archs4

Genes (299):
MYO1D, ZBTB7C, CWH43, BEST4, MISP, SRD5A2, SCEL, KRT78, GPA33, DNAI1, EVPL, NHLRC4, DTHD1, NHSL3, ALDH3A1, DNAH10, VILL, RAPGEFL1, SLC9A2, CFAP157, CDHR3, CFAP65, CELSR1, IGLV2-14, ST14,
ST6GALNAC1, TEKT4, CDC42BPG, MS4A12, LYPD2, ZG16, DLEC1, INAVA, CFAP43, KLF5, CIB1, GALNT12, TMEM238L, BAIAP2L1, PRDX5, CLXN, DRC1, CIMAP3, VWA3B, NXPE1, FAM3D, ADH7, IGLV2-11, ECT2L, RSPH1,
CXCL17, CFAP57, CR392000.1, MUC1, SPATA18, MUC12, MS4A8, CMTM4, EHF, ATP2C2, SHROOM3, B4GALNT3, CLIC6, CHMP4B, CFAP46, DRC7, DHRS9, CFAP45, SLC22A23, MUC2, CCDC33, CFAP141, UBXN10, CIMIP1, CNFN,
CRACDL, DNAAF1, TEKT1, TMC4, ALS2CL, CGN, CLDN4, TXNDC11, TRPV4, SDC1, CAPN9, CABCOCO1, DNAI2, VSIG2, ZMYND10, GAS2L2, TJP3, AGR2, PLEKHG6, SCGB3A1, RSPH4A, FAM216B, GPRC5D, CFAP73, CDX1,
CFAP70, PRSS8, SLC44A4, NEURL1B, CCDC190, SERPINB3, MUC5AC, EPS8L3, CYB561, TST, ZBTB7B, CLMN, WDR38, SLPI, TFF3, CES3, MUC4, CACNG6, CFAP77, TMPRSS4, PRR15, DNAH2, MYO5B, GRHL3, KRT19,
CYP2B7P, TUBB4B, PLEKHG7, DNAH5, CFAP100, CNGA4, LRRC10B, TGM1, MUC20, MYH14, LGALS4, AGR3, EPS8L1, ELF3, IHH, LYPD8, PLA2G4F, TPPP3, TMEM184A, ISX, PIGR, TGM3, TMEM45B, DNAAF8, ERN2,
BPIFB1, SERPINB11, CLDN23, EPS8L2, ALDH3B1, PSCA, TXNDC5, PADI1, S100P, DRC3, OTOP2, DNAH12, CEACAM7, CLDN3, C11orf97, CHST9, C11orf16, PAX9, MAP3K19, GBP6, PLEKHS1, RHCG, ENTPD8, GGT6, TMEM190,
AQP8, SLC26A3, SCNN1G, ELMO3, TUBA4B, C7orf57, CYP4B1, SNTN, AHCYL2, MUC21, AMY1C, CAPSL, MAPK15, IGLC1, CLDN8, FOXJ1, SPEF1, CTNND1, CFAP184, CEACAM1, SLC9A3, C1orf87, TMEM54, KIAA1671, CCDC78,
BICDL2, ANXA11, ECRG4, RP11-467J12.4, MST1R, AQP3, ARHGEF16, EPB41L4B, HS3ST6, MSMB, CA7, AOC1, CFAP52, DUOXA1, GAL3ST2, B3GNT3, TMT1A, HSD11B2, CAPN5, LRRC71, DCDC2B, CD9, PKP3, CROCC2, SAXO2,
LOC102723475, CDS1, DNAH3, LRRC46, KATNIP, SLC26A2, ROPN1L, SPINT1, CAPS, SPRR1A, CLDN7, LDLRAD1, CCDC17, SPINK7, NWD1, SCGB1A1, PPL, CIMIP2B, DUOX1, C1orf116, TSPAN1, LRRC23, DNAH9, STOML3, TMPRSS2,
SCNN1A, BEST2, TRIM29, SPAG17, TFCP2L1, WFDC6, FUT3, SDR16C5, ZZEF1, CD164L2, MUC15, DNAAF3, CIMAP1B, TACSTD2, SPAG6, SACK1E, FCGBP, CLCA4, TMIGD1, NXPE4, ATP8B1, MORN5, WFDC2, ITM2C, PRSS22,
ODAD1, CYP2F1, APOBEC4, IGLL5, CA4, PLEKHA7, BPIFA1, SELENBP1, SDCBP2, LLGL2, CIBAR2, MTMR11, TMEM231, ITGB7, RAB25, TMEM125, BARX2, SLURP1, ERICH3, PRR29, CFAP126, RRAD, CFAP90, AQP5
